# peroxisome biogenesis disorder 8A

Organism: Homo sapiens
Source: Alliance of Genome Resources disease annotations
Evidence codes: IAGP association of genotype and phenotype; IEA electronic annotation

A Zellweger syndrome that has material basis in homozygous mutation in the PEX16 gene on chromosome 11p11.

Associated genes (1):
- PEX16 (peroxisomal biogenesis factor 16): implicated, IAGP | implicated via orthology, IEA based on Pex16 (Dme)

Identifier: DOID:0080483
Synonyms: PBD8A; peroxisome biogenesis disorder 8A (Zellweger)
Parent terms: is a peroxisomal biogenesis disorder; is a Zellweger syndrome
